Organism: Mus musculus
Source: MSigDB 2026.2.Mm, GO biological process

Members (620):
Aars2, Abcc1, Abhd17a, Abhd8, Acod1, Adam8, Adcy7, Adora2b, Adora3, Agt, Aim2, Akirin2, Akt1, Alox5ap, Alpk1, Ankrd17, Aoc3, Ap1g1, Ap3b1, App, Appl1, Appl2, Arf6, Armh3, Arrb2,
Atat1, Aurkb, Banf1, Bcl10, Becn1, Bid, Bpifb1, Brcc3, Brcc3dc, Btk, C1qbp, C1qtnf4, C2cd4a, C2cd4b, C3, Cactin, Cadm1, Camk2n1, Camp, Card9, Casp1, Casp12, Casp3, Casp4, Casp6,
Casp8, Casr, Cav1, Ccdc134, Ccdc92, Cck, Cckbr, Ccl1, Ccl24, Ccl3, Ccl5, Ccl7, Ccn4, Ccr1, Ccr1l1, Ccr2, Ccr5, Ccr7, Cd14, Cd160, Cd226, Cd24a, Cd274, Cd28, Cd300a,
Cd300ld3, Cd300lf, Cd36, Cd47, Cd74, Cd81, Cd86, Cebpa, Cebpb, Cfp, Cgas, Chuk, Clec16a, Clec4e, Clec4n, Clec7a, Clnk, Clock, Clpb, Cmtm7, Cnr1, Cpt1a, Cptp, Crh, Crtam,
Csf1r, Csnk1a1, Ctsc, Ctss, Cul5, Cx3cl1, Cyba, Dab2ip, Ddt, Ddx39a, Ddx3x, Ddx41, Ddx56, Ddx60, Dhx33, Dhx35, Dhx58, Dhx9, Dpp4, Dpp8, Dpp9, Drd2, Duox1, Ecsit, Egfr,
Eif2ak2, Elp6, Emilin1, Emilin2, Enpp3, Epg5, Erbin, Ereg, Esr1, Ets1, F2rl1, Fabp4, Fadd, Fam118b, Fam120a, Fbxl2, Fcer1a, Fcer1g, Fcgr1, Fcgr3, Fcna, Fcnb, Fem1a, Fem1al, Ffar2,
Ffar3, Fosl1, Fpr2, Frk, Gbp2, Gbp2b, Gbp3, Gbp5, Gbp7, Gdi1, Gfi1, Gimap3, Gimap5, Gja1, Gkn2, Gm12610, Gm45837, Gm5849, Gm6377, Gna14, Gnas, Gpatch3, Gpr108, Gpr4, Gps2,
Gpsm3, Gramd4, Grn, Grp, Grpr, Gsdmd, Gusb, Gzmk, H2-M3, H60b, Havcr2, Hcfc2, Hdac6, Herc6, Hexim1, Hmgb1, Hmgb2, Hpx, Hsp90aa1, Hsp90b1, Hspa1a, Hspa1b, Hspa8, Hspd1, Htr2a,
Hyal2, Ido1, Ifi203, Ifi204, Ifi205, Ifi206, Ifi207, Ifi208, Ifi209, Ifi211, Ifi213, Ifi214, Ifi35, Ifih1, Ifng, Ighe, Ighg1, Ighg2b, Ighg2c, Ighg3, Igtp, Ikbip, Ikbke, Il12a, Il12b,
Il13, Il16, Il17a, Il17f, Il17ra, Il17rb, Il18, Il18rap, Il1b, Il1rl1, Il21, Il33, Il6, Inava, Ipo5, Irak1, Irak2, Irak3, Irak4, Irf1, Irf2, Irf3, Irf4, Irf5, Irf7,
Irgm1, Irgm2, Itch, Kars1, Kat2a, Kat5, Kcnj8, Kcnk13, Kcnk6, Kcnn4, Klk7, Klrb1c, Klrd1, Klre1, Klri1, Klri2, Klrk1, Lacc1, Lag3, Lamp1, Lamp2, Lats1, Lats2, Lbp, Ldlr,
Letmd1, Lgals1, Lgals2, Lgals9, Lgr4, Lilra5, Lpl, Lrch4, Lrrc14, Lrrc19, Lrrfip2, Lrrk2, Lrsam1, Lsm14a, Lta, Ltf, Ly96, Lyn, Lyplal1, Map2k3, Map2k6, Map3k20, Map3k7, Map3k8, Mapk1,
Mapk11, Mapk13, Mapk14, Mapk3, Mapk8, Mapkapk2, Mapkapk3, Marchf5, Mark4, Masp1, Masp2, Matr3, Mavs, Mbl2, Mdk, Med1, Mef2c, Mefv, Mfhas1, Mif, Mmp12, Mmp2, Mmp8, Mmrn2, Mndal,
Msr1, Mul1, Myd88, Myo1f, Nagk, Naglu, Napepld, Nectin2, Nek7, Nek9, Nfkb1, Nfkbia, Nfkbil1, Nfkbiz, Ninj1, Nkg7, Nlrc3, Nlrc4, Nlrc5, Nlrp10, Nlrp1a, Nlrp1b, Nlrp3, Nlrp6, Nlrx1,
Nmi, Nod1, Nod2, Nono, Nop53, Npas2, Nploc4, Npy5r, Nr1d1, Nr1h3, Nr1h4, Nupr1, Oas1a, Oas1c, Oas1d, Oas1e, Oas1f, Oas1h, Oas3, Oasl1, Ogt, Optn, Or6a2, Osm, Otud4,
Otulin, P2rx7, Park7, Parp1, Parp9, Pcbp2, Pdcd4, Pde5a, Pdpk1, Peli1, Peli2, Peli3, Penk, Pepd, Pgc, Phb1, Phb2, Pik3ap1, Pik3c3, Pik3cg, Pik3r1, Pikfyve, Pja2, Pla2g3, Pla2g5,
Plcg2, Pld3, Pld4, Plscr1, Plscr2, Polr3b, Polr3c, Polr3d, Polr3f, Polr3g, Ppp2ca, Ppp6c, Ppt1, Pqbp1, Prkca, Prkce, Prkd1, Prkdc, Prmt5, Pspc1, Ptger3, Ptger4, Ptgs2, Ptgs2os, Ptpn22,
Ptpn6, Ptprs, Pum1, Pum2, Pvr, Pycard, Rab11fip2, Rab13, Rab34, Rab7b, Raet1e, Ralb, Ranbp2, Rasgrp1, Rasgrp4, Rbm14, Rbm47, Reg3g, Rela, Rftn1, Rictor, Rigi, Riok3, Ripk1, Ripk2,
Rnf115, Rnf125, Rnf135, Rnf144a, Rnf170, Rnf185, Rnf220, Rnf31, Rnf34, Rnf39, Rnf7, Rps19, Rps6ka3, Rsad2, Rtn4, S100a14, S100a8, S100a9, Sarm1, Scimp, Sec14l1, Serpine1, Setd4, Sfpq, Sh2d1a,
Sh2d1b1, Sh2d1b2, Sin3a, Sirt2, Slamf6, Slc15a2, Slc15a3, Slc15a4, Slc19a1, Slc46a2, Smad6, Smpdl3a, Smpdl3b, Smurf1, Smurf2, Snca, Snx4, Spi1, Spsb3, Sqstm1, Src, Srebf1, Stap1, Stat3, Stat5a,
Stat5b, Steep1, Sting1, Stmp1, Sucnr1, Syk, Tab1, Tac1, Tafa3, Tarbp2, Tasl, Tax1bp1, Tbk1, Tgfb1, Ticam1, Ticam2, Tifa, Tifab, Tirap, Tkfc, Tlr1, Tlr11, Tlr12, Tlr13, Tlr2,
Tlr3, Tlr4, Tlr5, Tlr6, Tlr7, Tlr8, Tlr9, Tmem126a, Tnf, Tnfaip3, Tnfrsf11a, Tnfrsf1a, Tnfsf11, Tnfsf18, Tnfsf4, Tnip1, Tnip2, Tnip3, Tomm70a, Tradd, Traf1, Traf2, Traf3, Traf3ip3, Traf6,
Trem2, Trem3, Treml4, Trex1, Tril, Trim10, Trim11, Trim12c, Trim15, Trim25, Trim3, Trim30a, Trim30c, Trim30d, Trim31, Trim32, Trim41, Trim5, Trim56, Trim6, Trim62, Trim65, Trim69, Trpv4, Tslp,
Tspan6, Ttbk1, Ttc1, Txk, Tyro3, Tyrobp, Ube2k, Ubqln1, Ucn, Ufd1, Ufl1, Ulbp1, Unc13b, Unc93b1, Usp15, Usp17le, Usp18, Usp27x, Usp29, Usp50, Vamp8, Vav1, Washc4, Wdfy1, Wnt5a,
Xcl1, Xiap, Xpnpep1, Xrcc5, Xrcc6, Ywhae, Zbp1, Zc3hav1, Zcchc3, Zdhhc1, Zdhhc12, Zdhhc18, Zdhhc3, Zdhhc4, Zdhhc5, Zdhhc9, Znfx1, Znrf1, Znrf4, Zp3

Set: GOBP_POSITIVE_REGULATION_OF_DEFENSE_RESPONSE
positive regulation of defense response
Exact source: GO:0031349
